Relations of Homo sapiens FAM81A in MSigDB transcription factor motif sets, through Pathway Commons

FAM81A has its expression controlled by BACH1; ESRRA; JUN; LEF1; PAX2; SF1; SPI1; STAT4; STAT5A; TCF3; ZEB1.